Organism: Homo sapiens
Source: Enrichr library DisGeNET
Set type: genes associated with a disease
Resource: https://www.disgenet.org

Genes (22):
CHRNG, DOK7, MYOD1, DTNA, KIF5C, GBE1, RAPSN, COL1A2, MUSK, CNTN1, OFD1, GLE1, TUBB2B, CHRNA1, LGI4, CNTNAP1, CHRND, PDHA1, NEK9, GBA1, KLHL40, RYR1

Set: Pena-Shokeir syndrome type I
